Organism: Homo sapiens
Source: Harmonizome
Sets of proteins targeted by drugs by data aggregation

## AZTREONAM
Genes: CYP19A1, CYP2C9, CYP2C19, CYP1A2, CYP2D6, CYP3A4

## MCN-A-343
Genes: CHRM5, CHRM4, CHRM3, CHRM1

## BRILLIANT GREEN OXALATE
Genes: USP1, CYP2C9, CYP2C19, CYP1A2, EHMT2

## GROWTH HORMONE 2
Genes: GHR

## PEPTIDE 22D
Genes: STUB1

## OSTN (115-133)
Genes: GPR68

## SULCARDINE SULFATE
Genes: SLC25A20, CALCA, XK

## VATREPTACOG ALFA (ACTIVATED)
Genes: F7

## GNE-3500
Genes: RORC

## TIPPΨ
Genes: OPRD1

## JNJ-28312141
Genes: LCK, CSF1R, NTRK1, KIT, FLT3

## Α-CONOTOXIN-GIC
Genes: CHRNA5, CHRNA3

## NATALIZUMAB
Genes: ITGA4, ITGB7, ITGB1

## PASIREOTIDE PAMOATE
Genes: SSTR1, SSTR3, SSTR5, SSTR2

## CEFTRIAXONE SODIUM
Genes: CXCL8

## L-739,750
Genes: FNTB

## LORCASERIN
Genes: HTR2C, HTR2B, HTR2A

## SD-91
Genes: STAT3

## COMPOUND 42 [PMID: 22545772]
Genes: GPR119

## P-AMINOHIPPURATE
Genes: MAPT

## NIRAPARIB TOSYLATE
Genes: PARP1

## JNJ-55308942
Genes: P2RX7

## BETA-GLUCAN
Genes: CXCL2, FCGR3B

## T0156
Genes: PDE5A

## AFELIMOMAB
Genes: TNF

## VALERIAN ROOT EXTRACT
Genes: CYP2E1, CYP3A4

## GALANIN(1-15)
Genes: GALR1, GALR2

## PROCYCLIDINE HYDROCHLORIDE
Genes: CHRM1

## R-SPONDIN-3
Genes: LGR6, LGR4, LGR5

## CREATINE
Genes: MOBP


Collection: DGIdb Drug Targets 2026
